Organism: Mus musculus
Source: Mouse Genome Informatics, Mammalian Phenotype annotations of single-gene genotypes

Genes whose perturbation gives this phenotype (22):
- Prkch (protein kinase C, eta): Prkch<tm1Cda>/Prkch<tm1Cda> PMID:12750259
- Sfn (stratifin): Sfn<Er>/Sfn<+> PMID:2989601
- Cyld (CYLD lysine 63 deubiquitinase): Cyld<tm1Ref>/Cyld<tm1Ref> PMID:16713561; Cyld<tm1Ref>/Cyld<+> PMID:16713561
- Krt9 (keratin 9): Krt9<tm1(KOMP)Vlcg>/Krt9<tm1(KOMP)Vlcg> PMID:23962810
- Tnfrsf1a (tumor necrosis factor receptor superfamily, member 1a): Tnfrsf1a<tm1Imx>/Tnfrsf1a<tm1Imx> PMID:14661063
- Kras (Kras proto-oncogene, GTPase): Kras<tm3Tyj>/Kras<tm3Tyj> PMID:27462406; Kras<tm2Tyj>/Kras<+> PMID:11323676; Kras<tm3Tyj>/Kras<+> PMID:11323676
- Aurkb (aurora kinase B): Aurkb<tm1.2Mama>/Aurkb<+> PMID:21613325
- Gstp1 (glutathione S-transferase, pi 1): Gstp1/Gstp2<tm1Wolf>/Gstp1/Gstp2<tm1Wolf> PMID:9560266
- Ppard (peroxisome proliferator activator receptor delta): Ppard<tm1Jps>/Ppard<tm1Jps> PMID:15033975
- Prkca (protein kinase C, alpha): Prkca<tm1Cda>/Prkca<tm1Cda> PMID:16103087
- Egr1 (early growth response 1): Egr1<tm1Jmi>/Egr1<tm1Jmi> PMID:15958557
- Gstp2 (glutathione S-transferase, pi 2): Gstp1/Gstp2<tm1Wolf>/Gstp1/Gstp2<tm1Wolf> PMID:9560266
- Tnfrsf1b (tumor necrosis factor receptor superfamily, member 1b): Tnfrsf1b<tm1Imx>/Tnfrsf1b<tm1Imx> PMID:14661063
- Krt14 (keratin 14): Krt14<tm1(Krt10)Pko>/Krt14<tm1(Krt10)Pko> PMID:17118961
- Mapkapk5 (MAP kinase-activated protein kinase 5): Mapkapk5<tm1Pqs>/Mapkapk5<tm1Pqs> PMID:17254968; Mapkapk5<tm1Pqs>/Mapkapk5<+> PMID:17254968
- Cd34 (CD34 antigen): Cd34<tm1Szk>/Cd34<tm1Szk> PMID:17483328
- Atp2a2 (ATPase, Ca++ transporting, cardiac muscle, slow twitch 2): Atp2a2<tm1Ges>/Atp2a2<+> PMID:11389134
- Cdk11b (cyclin dependent kinase 11B): Cdk11b<Gt(XG836)Byg>/Cdk11b<Gt(XG836)Byg> PMID:17389615
- Atp2c1 (ATPase, Ca++-sequestering): Atp2c1<tm1Ges>/Atp2c1<+> PMID:17597066
- Paqr3 (progestin and adipoQ receptor family member III): Paqr3<tm1Ychn>/Paqr3<tm1Ychn> PMID:18550569; Paqr3<tm1Ychn>/Paqr3<+> PMID:18550569
- Trp53 (transformation related protein 53): Trp53<tm1Adv>/Trp53<tm1Adv> PMID:15456863; Trp53<tm1Adv>/Trp53<+> PMID:15456863
- Errfi1 (ERBB receptor feedback inhibitor 1): Errfi1<tm1Kln>/Errfi1<tm1Kln> PMID:16648858; Errfi1<tm1.1Jwj>/Errfi1<tm1.1Jwj> PMID:17987665

Phenotype: increased skin papilloma incidence
greater than the expected number of a circumscribed, benign epithelial tumor projecting from the surrounding surface, occurring in a specific population in a given time period
Identifier: MP:0002051
Parent terms: is a increased papilloma incidence; is a increased skin tumor incidence
